miR-26-5p (seed UCAAGUA)
Homo sapiens, TargetScanHuman 8.0

Members: hsa-miR-1297 UUCAAGUAAUUCAGGUG; hsa-miR-26a-5p UUCAAGUAAUCCAGGAUAGGCU; hsa-miR-26b-5p UUCAAGUAAUUCAGGAUAGGU; hsa-miR-4465 CUCAAGUAGUCUGACCAGGGGA

Method: default predictions from seed matches in 3' UTRs; a lower score predicts stronger repression

Cumulative weighted context++ score -0.4 or lower (92):
EPC2, ZDHHC6, TAF13, EZH2, SLC38A2, MNX1, HMGA2, FBXL19, SERBP1, ARPC3, POLR3G, ARPP19, ZFC3H1, NUS1, RAP2C, DYRK1A, ACBD5, TSLIG3B, PFKFB3, CDK8, GMDS, SRP19, RGS4, ASPN, TSLIG3A,
GPR52, ZNF410, OTUD4, SLC6A15, SMAD1, ULK2, EIF4G2, MTFMT, MAB21L1, ACSL3, CHORDC1, PMAIP1, PRKCD, EPC1, CXADR, SERP1, FBXO28, ADM, HMGA1, SLC25A16, DCDC2, TMEM106B, STRADB, HOXA5, TEX26,
TOB1, STK39, ZBTB37, KLHL42, BLOC1S2, RHOU, SKP2, RDH14, SNN, UBE2G1, OSBPL11, CHAC1, BOD1L2, IPPK, RHOQ, GNPNAT1, ADAM9, TTC13, MSMO1, ANKS1B, BOD1, GRHL3, FRAT2, NABP1, THAP2,
NAP1L5, STRBP, RCN2, PALM3, BID, REEP3, CREBZF, UBE2W, UBN2, MTX2, COMMD8, TRPC3, TET2, ART3, ZDHHC20, PTEN, LOXL2

Score from -0.4 to -0.2 (342):
PPP3R1, AKIRIN1, NUDT11, TP53INP1, PRKCQ, CHSY1, SFXN1, ZIC5, LUZP6, TBC1D4, RNF141, DDR2, GPR146, PIM1, ANKRD52, TMEM64, KCTD20, TENT2, DEPDC1B, MARCHF11, VGLL4, KYAT3, AGPAT3, HPGD, CCDC28A,
ENPEP, PDE7A, CTTNBP2NL, STYX, KLHL18, RTF1, MAP7, FRMD4B, GALNT10, LNX2, NETO1, CAPZA1, RAB21, SAR1B, MTDH, DEPDC1, SLC1A1, ATPAF1, HAS2, UBE2D1, PPP2R2B, ATP1A2, CCDC6, ZNF608, PXYLP1,
BHLHE40, TWF1, SASS6, TGIF2-RAB5IF, NATD1, MTM1, DMRT3, NAA15, MAEA, LARP1, SAMD12, PHAF1, JAG1, PFKFB2, NAB1, MITF, DDX3Y, LMBRD2, PDCD10, ZNF598, USP15, SHTN1, ZKSCAN1, MEMO1, RAP1A,
LPP, ADAMTS18, IPMK, FGD1, SIRAL1, SHISA9, KBTBD8, ITPRID2, EYA3, CIPC, TTPAL, EIF4E, SRCAP, EIF2S1, INHBB, STAC2, ACVR1C, CELF2, LIN28B, TBC1D15, RIPPLY3, VDAC1, ELAVL2, ERLIN1, DERL2,
EVX2, APP, LCOR, KCNE4, DOCK11, DCAF7, TPD52, HOMER1, FA2H, GTF2A1, MTPN, ARHGAP26, DNAJB5, ZCCHC24, OSBPL2, BCR, DDX52, TSPYL4, SYT10, ESR1, SLC71A1, MYCBP, STT3B, ESCO1, DFFB,
SULF1, RCN1, ATF2, MOB1A, FLVCR1, EIF3A, CHAF1A, CDH20, BCL7B, CREBRF, PALS2, DCBLD1, TRAF3, TMCC1, RAB5IF, WNK3, INTS2, MAPK6, PTGS2, GMNC, ZDHHC18, ZPR1, KIAA2013, CD200, SLC16A6,
KCTD18, TET1, E2F7, ACER3, SLC2A3, COL10A1, PLEKHH1, P2RY1, PWWP2A, NHS, ARB2A, ARL6IP6, LPAR3, USP27X, TMEM86A, METAP2, SLC9A2, COPS7B, BHLHE22, RNF6, PELI2, BAK1, VANGL2, LARP4B, MFAP3,
SLC45A4, CSRNP2, UBE2K, USP3, DOCK4, MAP3K9, XKR4, AGPAT5, CNR1, PFDN4, CKS2, ACTR3, KLF10, MEGF9, UBE2E2, MINPP1, CILP, TRIB2, TMEM200B, GINM1, CCN2, CSTF2, LRRC2, SEMA6D, PAX5,
LIMS1, NID1, HOXD13, CCNJL, HOXA9, TMEM184B, HSPA8, SACS, MXI1, STMN1, CDKN1C, PLCXD3, KMT5A, CDK2AP1, THRAP3, SLC25A20, PDIK1L, NXPE3, GAN, RCBTB1, CDK6, GBP3, KCNJ2, PPP4R1, CASZ1,
LMLN, PHF6, NUP153, RAB3IP, SLX1A, ABL2, LARP4, SIRAL2, PGRMC2, SLC2A14, PURA, B4GALT1, KCNK1, CREBL2, PRR5L, SLC19A2, CCNJ, SH3D19, FHIP1A, SENP5, COPS2, SCAMP1, ICE1, ANKS1A, UGT8,
RPGR, COL19A1, PHTF2, C2CD5, SLC35A3, RP1-170O19.20, GSR, BMP2K, RANBP9, NCEH1, ALDH5A1, CDC6, JARID2, SCML4, TCF7L2, ARMCX2, ARK2N, PPP3CB, ZNF385B, CHD1, ABHD5, PTP4A1, UBE2H, ZNF451, LEF1,
KMT5C, DRAM1, CPSF2, PHF20L1, SSX2IP, MEX3B, PAK2, PHF21A, GRAMD1C, ZBTB18, KPNA2, CPED1, MAP3K2, TFAP2E, LSM12, HSPA13, TM4SF18, PDHX, HGF, HOXC9, OAF, ATP11C, IPO7, GARIN1B, EDRF1,
EAF1, HSDL2, ATOSB, RTN1, RASSF3, CREBBP, PLCB1, SLC2A13, PLOD2, AKAP7, RPS6KA6, DUSP5, MSTN, MTARC1, ST6GAL2, GPALPP1, CYRIB, NAMPT, UBE2QL1, HNRNPUL1, KCNH7, PNRC1, MFHAS1, EPS15, EPHA2,
LLPH, COL1A2, FAM8A1, HAO1, ZSWIM6, TFAP2A, KPNA6, TRPM6, ULK1, ARL5B, ERO1B, SLC24A4, PHLDB2, RELCH, GOLGA3, SHC4, G3BP2

Score weaker than -0.2, or not scored (611):
A1CF, ABCA1, ABCB11, ABCC4, ABHD2, ABI2, ACADSB, ACAP2, ACVR2B, ADAM10, ADAM12, ADAM17, ADAM19, ADAM23, ADAMTS19, ADAT1, ADGRL1, AFG1L, AGO1, AL355390.1, AL590483.1, ALX4, AMMECR1, AMOT, ANK2,
ANKIB1, ANKRD11, ANKRD34C, ANKRD63, AP5M1, APC, APOOL, ARF6, ARFGEF1, ARHGAP21, ARHGEF12, ARHGEF26, ARID2, ARID3A, ARL4C, ARMH4, ASCC3, ATAD2B, ATL3, ATP10A, ATP5F1A, ATP9A, ATXN7, AURKA, AZI2,
B4GALT4, BAZ2B, BBX, BCAT1, BFAR, BICD2, BICRAL, BLTP3B, BMAL2, BRWD1, BRWD3, BTBD7, BTG1, BTLA, C15orf61, C1GALT1, C2CD2L, CACNA1C, CACNA2D1, CACNB4, CAMK2A, CAMSAP1, CAMSAP2, CAPZB, CARM1,
CARMIL1, CASTOR2, CBX8, CCAR2, CCDC171, CCDC50, CCND2, CCNL2, CCSER2, CD38, CDC73, CDH11, CDH2, CDH4, CDK13, CDK5R1, CDR2L, CEBPG, CELF1, CELSR1, CEMIP2, CEP350, CEP41, CEP57L1, CHD5,
CHFR, CHIC1, CHST2, CHST3, CISD3, CLASP2, CMTM4, COL11A1, COL22A1, COL5A1, COL9A1, CORO1C, COX5A, CPEB2, CPEB3, CPEB4, CPM, CPPED1, CREB1, CSNK1G1, CTC-432M15.3, CTDSP2, CTH, CTNNBIP1, CTNND2,
DAB2, DAPK1, DCBLD2, DCLK1, DCUN1D1, DCUN1D3, DDHD1, DDX17, DDX3X, DENND5B, DGKH, DHX40, DIDO1, DLG4, DLG5, DMD, DMXL1, DNAH10OS, DNAJA2, DNAJC21, DNAJC24, DNMT3A, DST, EDEM3, EHD1,
EIF4E3, EIF5, ELAVL3, ENC1, ENOX1, EP300, EP400, EPAS1, EPG5, EPHA5, EPHA7, ERBB4, ERC2, ERMP1, ESRP1, ESRRG, ESS2, ETF1, ETNK1, ETV3, EXT1, FAF1, FAM169A, FAM199X, FAM47E-STBD1,
FAM53C, FANCA, FAXC, FBXL20, FBXO11, FBXO42, FBXW2, FIGN, FNIP1, FOSL2, FOXJ3, FOXN1, FOXP2, FUBP1, FUT9, G2E3, GAB3, GABRA4, GAD2, GALNT7, GATA4, GDF11, GFI1, GJA9, GMEB1,
GMFB, GNA13, GPC4, GPR12, GPR161, GPSM1, GPSM2, GRAP2, GRB10, GREB1, GREB1L, GRIN2A, GRIN2B, GRSF1, GSK3B, GTF3C2, GTPBP8, HAPLN1, HAS3, HECTD3, HECTD4, HELZ, HEPHL1, HINT1, HIPK1,
HIPK2, HMBOX1, HOOK1, HOXD4, HS2ST1, HS3ST3A1, HS6ST1, HSPA4L, HTR2A, HTR2C, ICOS, IGF1, IGSF10, INHBA, INSYN2B, INTU, ITGA5, ITGA6, ITGB8, ITPR1, ITPRIP, ITPRIPL1, JAKMIP2, KAZN, KCMF1,
KCNN3, KCNQ4, KCNS2, KCTD16, KDM6A, KIAA0319L, KIAA1549L, KIF21B, KLF4, KLF7, KLHL15, KLHL24, KLHL28, KMT2C, KPNA3, KPNA5, LETM1, LHFPL4, LHX1, LIF, LIFR, LIG3, LINGO1, LMAN1, LNPEP,
LRCH1, LSM11, LTBP1, MAN1A2, MAN2A1, MAP1A, MAP1B, MAP2, MAP3K1, MAP9, MARK1, MAT2A, MATR3, MCC, MCL1, MDN1, MED12L, MED13L, MEF2C, METAP1, MFAP3L, MFSD6, MIB1, MICAL3, MIER3,
MIMS1, MINDY2, MKNK2, MLEC, MLLT3, MMP14, MMP16, MNAT1, MPRIP, MRAS, MREG, MRTFB, MSANTD1, MYLK3, MYO5B, MYO9A, MYPOP, NACC2, NAGPA, NAV1, NCAM2, NCOA4, NDFIP2, NEK10, NEK6,
NEMP1, NEXMIF, NFE2L3, NHSL1, NIPA1, NIPAL2, NIPBL, NKRF, NKX2-5, NKX3-1, NLGN1, NLK, NOP9, NOVA1, NRAS, NRG2, NRIP1, NSD2, NSD3, NSUN3, NTN4, NUAK2, NUP210, NUP50, NWD2,
OCLN, ONECUT3, OSTM1, OTUD1, PAG1, PAIP2B, PAK1, PAN3, PARL, PATZ1, PAWR, PCDH18, PCNX1, PDE3B, PDE4B, PDE4D, PDHB, PEX13, PGM2L1, PGR, PHAX, PHF3, PIAS1, PIGO, PIGU,
PIK3C2A, PIK3CB, PIK3R3, PIM3, PITPNC1, PJA2, PLBD2, PLCL1, PLEKHG1, PLXNA2, POM121C, PON1, POU4F1, PPARGC1B, PPM1H, PPP1R15B, PPP1R3D, PPP2R5A, PPP6C, PRELP, PRKAA2, PRKAG2, PRKG1, PSD3, PTBP3,
PTCHD1, PTPN13, PTPN3, PTPN4, PTPRD, PYGO1, RAB11A, RAB11FIP1, RAB31, RANBP10, RAP1B, RAPGEF6, RASAL2, RASGEF1A, RB1, RBM12B, RBM20, RBM23, RBM24, RBM46, RBM47, RBMS1, RCOR1, RCSD1, REEP4,
RESF1, REST, RFK, RFX3, RFX7, RGS17, RIMKLA, RLF, RNF213, ROCK1, RORA, RP11-766F14.2, RP2, RPRD2, RPS6KA2, RSPRY1, RWDD4, RYK, SALL1, SAMD8, SAP30, SBNO1, SCN5A, SERTAD4, SESN3,
SFT2D3, SH3PXD2A, SH3RF1, SHH, SLA2, SLC10A4, SLC12A2, SLC16A10, SLC17A6, SLC22A23, SLC25A37, SLC26A4, SLC26A9, SLC30A7, SLC33A1, SLC35E2A, SLC35E2B, SLC35G1, SLC38A1, SLC38A9, SLC4A4, SLC6A6, SLC7A11, SLCO5A1, SLX4IP,
SMAP1, SMARCA5, SMS, SNTG1, SNX30, SOCS5, SOCS6, SOCS7, SOSTDC1, SOX17, SOX5, SOX6, SPOCK2, SRGAP1, SRI, SRSF11, SSPN, ST18, ST3GAL6, ST8SIA4, STK4, STOX2, STX7, STXBP5, SYNCRIP,
SYT2, TAB2, TAB3, TAF9B, TANC2, TAOK1, TASOR, TBC1D12, TBC1D13, TBC1D30, TBL1XR1, TCF12, TCF4, TENT5C, TET3, TFAP2C, THAP1, THSD7A, TIAL1, TIMCC, TLCD4, TMC7, TMEM135, TMEM178B, TMEM248,
TMEM260, TMEM33, TMEM68, TMPPE, TMTC3, TNKS2, TNPO1, TNRC6A, TNRC6B, TNRC6C, TP53INP2, TPPP, TRERF1, TRIM71, TRPC6, TRPS1, TRPV3, TSC22D2, TSC22D4, TSPAN5, TTC28, TUB, TUT4, TXNL1, UBA2,
UBE2J1, UBE3A, UBE4B, UBR1, UBR3, UBR4, UBTD2, UBXN7, UCK2, UGGT1, USF3, USP25, USP37, USP49, USP53, USP9X, VAMP1, VLDLR, VPS33A, VPS37B, VPS4A, VSIG10, WAPL, WEE1, WIPF2,
WNK1, WNT5A, WWP2, XPR1, YIPF4, YPEL1, YTHDF3, YWHAE, ZBTB10, ZBTB16, ZBTB20, ZBTB38, ZBTB7C, ZC3H7B, ZCCHC2, ZDHHC7, ZEB2, ZFHX3, ZFHX4, ZFP36L2, ZFX, ZKSCAN8, ZNF106, ZNF148, ZNF217,
ZNF275, ZNF462, ZNF469, ZNF516, ZNF652, ZNF662, ZNF697, ZNF710, ZNRF3, ZRSR2P1, ZSWIM5
